2-methylcitrate synthase activity
Dictyostelium discoideum, Gene Ontology annotations

Catalysis of the reaction: H2O + oxaloacetate + propanoyl-CoA = (2R,3S)-2-methylcitrate + CoA + H+.

Identifier: GO:0050440
Parent terms: is a acyltransferase activity, acyl groups converted into alkyl on transfer
Aspect: molecular function
Evidence codes: IBA biological aspect of ancestor

Genes annotated directly (1):
- DDB_G0287281 (citrate synthase): enables, IBA
